Organism: Homo sapiens
Source: miEAA, NPInter precursor

microRNAs (1):
hsa-mir-30c-1

microRNA set: CDH1
